Bronchiectasis
Homo sapiens, DisGeNET, all sources

UMLS: C0006267
Class: Disease or Syndrome

Score 0.3 or more (22):
CFTR, SERPINA1, DNAH5, SCNN1B, SCNN1G, DNAH11, DNAI1, NFKB2, PIK3CD, PIK3R1, SCNN1A, NME8, CCDC40, DNAAF2, DNAI2, DNAL1, DNAAF1, RSPH9, CCDC39, RSPH4A, TNF, ICAM1

Score 0.1 to 0.3 (89):
- STAT1 (signal transducer and activator of transcription 1)
- TAP2 (transporter 2, ATP binding cassette subfamily B member)
- TAP1 (transporter 1, ATP binding cassette subfamily B member)
- TGFB1 (transforming growth factor beta 1)
- ARHGEF1 (Rho guanine nucleotide exchange factor 1)
- TNFRSF13B (TNF receptor superfamily member 13B)
- DNAAF3 (dynein axonemal assembly factor 3)
- MUC5B (mucin 5B, oligomeric mucus/gel-forming)
- ABCA3 (ATP binding cassette subfamily A member 3)
- ATM (ATM serine/threonine kinase)
- B2M (beta-2-microglobulin)
- BLM (BLM RecQ like helicase)
- CD8A (CD8 subunit alpha)
- CD19 (CD19 molecule)
- MS4A1 (membrane spanning 4-domains A1)
- CD79A (CD79a molecule)
- CD79B (CD79b molecule)
- CD81 (CD81 molecule)
- LRBA (LPS responsive beige-like anchor protein)
- CR2 (complement C3d receptor 2)
- DNMT3B (DNA methyltransferase 3 beta)
- DSP (desmoplakin)
- ENG (endoglin)
- FCGR2A (Fc gamma receptor IIa)
- DRC4 (dynein regulatory complex subunit 4)
- HLA-DRB1 (major histocompatibility complex, class II, DR beta 1)
- IRF8 (interferon regulatory factor 8)
- IGHM (immunoglobulin heavy constant mu)
- IGLL1 (immunoglobulin lambda like polypeptide 1)
- NBN (nibrin)
- NFKB1 (nuclear factor kappa B subunit 1)
- PARN (poly(A)-specific ribonuclease)
- PGM3 (phosphoglucomutase 3)
- PRKCD (protein kinase C delta)
- RPGR (retinitis pigmentosa GTPase regulator)
- SFTPC (surfactant protein C)
- SPAG1 (sperm associated antigen 1)
- TAPBP (TAP binding protein)
- TCF3 (transcription factor 3)
- TERC (telomerase RNA component)
- TERT (telomerase reverse transcriptase)
- CXCR4 (C-X-C motif chemokine receptor 4)
- USP11 (ubiquitin specific peptidase 11)
- OFD1 (OFD1 centriole and centriolar satellite protein)
- RIPK1 (receptor interacting serine/threonine kinase 1)
- TNFSF12 (TNF superfamily member 12)
- FAM13A (family with sequence similarity 13 member A)
- CCNO (cyclin O)
- ATP11A (ATPase phospholipid transporting 11A)
- DNAAF11 (dynein axonemal assembly factor 11)
- DNAH1 (dynein axonemal heavy chain 1)
- STK36 (serine/threonine kinase 36)
- BLNK (B cell linker)
- ICOS (inducible T cell costimulator)
- IL21R (interleukin 21 receptor)
- ZMYND10 (zinc finger MYND-type containing 10)
- RTEL1 (regulator of telomere elongation helicase 1)
- HYDIN (HYDIN axonemal central pair apparatus protein)
- DNAAF5 (dynein axonemal assembly factor 5)
- ODAD2 (outer dynein arm docking complex subunit 2)
- SLC29A3 (solute carrier family 29 member 3)
- DNAH7 (dynein axonemal heavy chain 7)
- BTNL2 (butyrophilin like 2)
- LRRC8A (leucine rich repeat containing 8 VRAC subunit A)
- CFAP298 (cilia and flagella associated protein 298)
- BACH2 (BACH transcriptional regulator 2)
- STN1 (STN1 subunit of CST complex)
- ODAD4 (outer dynein arm docking complex subunit 4)
- RSPH3 (radial spoke head 3)
- ZNF341 (zinc finger protein 341)
- CFAP300 (cilia and flagella associated protein 300)
- DRC2 (dynein regulatory complex subunit 2)
- RSPH1 (radial spoke head component 1)
- DPP9 (dipeptidyl peptidase 9)
- DRC1 (dynein regulatory complex subunit 1)
- ODAD1 (outer dynein arm docking complex subunit 1)
- LRRC56 (leucine rich repeat containing 56)
- TNFRSF13C (TNF receptor superfamily member 13C)
- ODAD3 (outer dynein arm docking complex subunit 3)
- DNAAF6 (dynein axonemal assembly factor 6)
- CARMIL2 (capping protein regulator and myosin 1 linker 2)
- DNAAF4 (dynein axonemal assembly factor 4)
- GAS2L2 (growth arrest specific 2 like 2)
- COPD (Pulmonary disease, chronic obstructive, severe early-onset)
- MCIDAS (multiciliate differentiation and DNA synthesis associated cell cycle protein)
- DNAJB13 (DnaJ heat shock protein family (Hsp40) member B13)
- DNAAF19 (dynein axonemal assembly factor 19)
- SFTPA1 (surfactant protein A1)
- SFTPA2 (surfactant protein A2)

Score below 0.1, mostly text-mined (79):
- MBL2 (mannose binding lectin 2)
- ELANE (elastase, neutrophil expressed)
- CXCL8 (C-X-C motif chemokine ligand 8)
- MPO (myeloperoxidase)
- IL17A (interleukin 17A)
- ALB (albumin)
- CALR (calreticulin)
- CRP (C-reactive protein)
- ELN (elastin)
- FLNB (filamin B)
- FOLH1 (folate hydrolase 1)
- HLA-C (major histocompatibility complex, class I, C)
- IL6 (interleukin 6)
- MMP1 (matrix metallopeptidase 1)
- MMP8 (matrix metallopeptidase 8)
- MMP9 (matrix metallopeptidase 9)
- USO1 (USO1 vesicle transport factor)
- NXF1 (nuclear RNA export factor 1)
- SEC14L2 (SEC14 like lipid binding 2)
- NTM (neurotrimin)
- PLF (Pulmonary function)
- ADRB2 (adrenoceptor beta 2)
- AVP (arginine vasopressin)
- CAMP (cathelicidin antimicrobial peptide)
- TNFRSF8 (TNF receptor superfamily member 8)
- CEL (carboxyl ester lipase)
- CTSB (cathepsin B)
- DIAPH1 (diaphanous related formin 1)
- FCGRT (Fc gamma receptor and transporter)
- FCN2 (ficolin 2)
- FOXJ1 (forkhead box J1)
- HLA-B (major histocompatibility complex, class I, B)
- HOXB@ (homeobox B cluster)
- CFI (complement factor I)
- IFNG (interferon gamma)
- IL1A (interleukin 1 alpha)
- IL1B (interleukin 1 beta)
- IL10 (interleukin 10)
- IL13 (interleukin 13)
- IL18 (interleukin 18)
- LCN1 (lipocalin 1)
- LGALS9 (galectin 9)
- MUC2 (mucin 2, oligomeric mucus/gel-forming)
- MUC5AC (mucin 5AC, oligomeric mucus/gel-forming)
- NHS (NHS actin remodeling regulator)
- NOS2 (nitric oxide synthase 2)
- PAEP (progestagen associated endometrial protein)
- PCBD1 (pterin-4 alpha-carbinolamine dehydratase 1)
- PDCD1 (programmed cell death 1)
- PPARG (peroxisome proliferator activated receptor gamma)
- PREP (prolyl endopeptidase)
- PRTN3 (proteinase 3)
- PZP (PZP alpha-2-macroglobulin like)
- RASA1 (RAS p21 protein activator 1)
- RMRP (RNA component of mitochondrial RNA processing endoribonuclease)
- CCL17 (C-C motif chemokine ligand 17)
- CCL20 (C-C motif chemokine ligand 20)
- CXCL12 (C-X-C motif chemokine ligand 12)
- SFTPD (surfactant protein D)
- SGCA (sarcoglycan alpha)
- TRIM21 (tripartite motif containing 21)
- STAT3 (signal transducer and activator of transcription 3)
- TIMP3 (TIMP metallopeptidase inhibitor 3)
- TLR2 (toll like receptor 2)
- RGS6 (regulator of G protein signaling 6)
- TRAF3IP2 (TRAF3 interacting protein 2)
- SLC27A5 (solute carrier family 27 member 5)
- JMJD6 (jumonji domain containing 6, arginine demethylase and lysine hydroxylase)
- PTPN22 (protein tyrosine phosphatase non-receptor type 22)
- FLVCR1 (FLVCR choline and heme transporter 1)
- MBL3P (mannose-binding lectin family member 3, pseudogene)
- FOXP3 (forkhead box P3)
- ISYNA1 (inositol-3-phosphate synthase 1)
- IL23A (interleukin 23 subunit alpha)
- RGMA (repulsive guidance molecule BMP co-receptor a)
- PARP9 (poly(ADP-ribose) polymerase family member 9)
- G6PC3 (glucose-6-phosphatase catalytic subunit 3)
- SLC26A9 (solute carrier family 26 member 9)
- MICA (MHC class I polypeptide-related sequence A)
